# TTL

Organism: Homo sapiens
Source: miEAA, NPInter mature

microRNAs (39):
hsa-miR-103a-2-5p hsa-miR-107 hsa-miR-149-3p hsa-miR-15b-5p hsa-miR-16-1-3p hsa-miR-195-3p hsa-miR-219a-5p hsa-miR-22-3p hsa-miR-296-3p hsa-miR-3133 hsa-miR-3139 hsa-miR-3150a-3p hsa-miR-3169 hsa-miR-320b hsa-miR-320c hsa-miR-320d hsa-miR-378a-5p hsa-miR-378c hsa-miR-378f hsa-miR-382-5p hsa-miR-422a hsa-miR-424-5p hsa-miR-4429 hsa-miR-497-3p hsa-miR-503-3p
hsa-miR-548a-5p hsa-miR-548b-3p hsa-miR-548c-3p hsa-miR-548d-3p hsa-miR-548h-5p hsa-miR-548i hsa-miR-548j-5p hsa-miR-548n hsa-miR-548w hsa-miR-559 hsa-miR-583 hsa-miR-625-3p hsa-miR-6835-3p hsa-miR-877-3p
